# metergoline

Organism: Homo sapiens
Source: DSigDB
Evidence: ChEMBL activity

Targets (7):
- HPSE (heparanase)
- THPO (thrombopoietin): Potency 10000.0 nM
- CBX1 (chromobox 1): Potency 44668.4 nM
- BAZ2B (bromodomain adjacent to zinc finger domain 2B): Potency 44668.4 nM
- GMNN (geminin DNA replication inhibitor): Potency 15848.9 nM
- DRD1 (dopamine receptor D1): Potency 446.7 nM
- EHMT2 (euchromatic histone lysine methyltransferase 2): Potency 23778.1 nM
